Transcription factor: ZFP92 (ZFP92 zinc finger protein)
Species: Homo sapiens
Database: ChEA3 tissue library, pancreas
Content: genes co-expressed with the factor in samples of this tissue

Co-expressed genes (300):
METTL16, GRPEL2, MKLN1, RBBP5, ZBTB33, FBXL17, ZNF41, GBE1, TMX3, TMEM268, RB1, BTRC, ADAM22, KIF3B, HNRNPCP3, PDIK1L, PHTF2, ZNF727, ZFP3, MTNAP1, ZNF770, STXBP5, ZNRF2, DMGDH, EPM2A,
NMD3, ADGRF5, TMED5, DYRK3, VLDLR, PRKAR2A, AQR, DR1, SBNO1, SLC22A15, ZNF300P1, PRKN, SLC41A2, RAB12, GPATCH11, TEX2, ZNF112, NMD3P1, COPS4, ZNF420, TSPYL1, VAT1L, WDR47, FAM234B, TAF13,
ETV3, CCDC87, SYT14, ZNF98, MMGT1, SOAT1, LRP12, KIF1B, FBXW2, PM20D2, TADA1, TPI1P2, RP11-463D19.2, RHOQ, ZNF285, DCAF1, PPP3CB, HS3ST3B1, NKX3-1, BROX, PPP1R3D, ZNF107, SPATA6, WDR36, BCL10,
FAM8A1, TDRD6, SYT9, ADNP, ADGRL4, ZHX3, USP27X, ZNF254, ATP8A2, ZNF718, CHUK, SERAC1, ST13P4, PMS2P5, GTF2IRD2P1, STAT3, KLHL34, CGGBP1, PSMD5, ST13P3, ZNF723, GPD1L, RANBP9, NEXMIF, XPO7,
AC011043.2, AC011841.1, FMR1, BMPR2, ZNF680P1, PRPH2, METTL24, ZBTB38, CRB1, USP44, ZNF849P, MIER3, EPG5, HSP90AB3P, ZFP1, SDHCP4, RIMOC1, UBR3, NRDC, HNRNPA1P28, CTD-2561J22.2, ZNF736P1Y, SNAI1, RP11-359H18.2, HGF,
UMAD1, ZNF733P, RP11-347H15.2, GCLM, CRYBG3, ST13P5, RPS3AP5, RP11-608O8.2, OCRL, CPEB1, ASXL2, GLRB, RP11-613H2.2, CCSER2, CCSAP, TPT1P11, CDR1, NPM1P14, AC010733.5, RP4-791C19.1, SHLD2P2, RP6-22P16.1, AC013470.6, BCL2L13, BNIP3P8,
FBXO28, ZNF92P2, MTND5P29, ZNF729, MYO5A, MTND5P21, CMB9-14B22.1, LY75-CD302, CCNL2P1, LYSMD3, AC004938.5, ZNF519P3, PIAS2, RP11-561N12.2, HNRNPA1P23, FUCA1P1, RAB3GAP2, EEF1A1P31, EEF1A1P11, CFAP53, TRMT1L, AC010468.1, NOVA2, ERHP1, PSG2,
DASS-23B5.1, AC073264.10, MANEA, DDX6P2, AC073055.2, FBXO11, TTC39C, NAP1L1P2, RP4-775C13.1, UBTFL9, AC090453.1, UBE2NL, NSF, IL5RA, RP3-341D10.1, TSLIG3A, RP11-256K7.1, ZNF72BP, NDUFB4P2, AKAP17BP, KLHL2, FAM76A, ARIH1, RPS20P35, RP11-104C4.6,
RP11-355O1.7, RP11-39C10.1, NDUFAF4P2, TUBB4BP7, MTND2P40, HMGB3P14, SGPP1, CTD-3233P19.8, RP11-420K14.1, PRPF8, LYPD4, ZNF92, NT5C3AP1, AC006014.7, ADRB1, ZNF317, RAD17, ZSCAN20, TOX4, CTD-2538A21.1, RPL22P18, SVIL2P, DLX6, TSPY5P, OR2H2,
AC078899.3, TUBBP10, SHCBP1L, CTAGE12P, RP11-340I6.5, BAG4, ZNF284, IGLV3-31, DNAJB5P1, SERBP1P1, CDC42SE1, MSX1, TUBBP2, RP11-43P5.1, AKAP11, AC004386.4, KLLN, NR3C1, RP4-673D20.6, RP11-113I24.1, RP11-160A9.3, ZNF66, HNRNPA1P26, GCM1, EFR3B,
RP1-292B18.1, RP11-345I18.4, ZNF257, RP3-455H14.1, MYADML, PPP1R2B, OTUD4P1, FAM220A, UBTFL11, RP5-928E24.4, FGF8, HMGN1P14, RP11-349N19.2, CYCSP35, RPS3AP46, KB-288A10.19, MTND1P14, KCTD7, RP11-163G10.2, GNAQP1, RP11-536P16.8, IGHVII-65-1, AK6P2, IGHVIII-25-1, RP11-309P22.1,
RP11-401E14.3, RPL7P36, OR7E55P, DSCR8, SEC63P2, RP13-77O11.8, SSX15P, FARSBP1, RRM2B, RHOXF2B, RP6-159A1.2, HMGN1P34, NARS1, IGHVIII-5-2, PSMC1P3, RP5-964H19.2, IGKV2-38, RPL7P10, RP11-480O10.2, BCDIN3D, CTD-2062F14.2, ZNF736P11Y, VEZF1P1, VN1R8P, CDY7P
